hereditary spastic paraplegia 53
Drosophila melanogaster, Alliance of Genome Resources disease annotations

A hereditary spastic paraplegia that has material basis in mutation in the VPS37A gene on chromosome 8p22.

Identifier: DOID:0110805
Synonyms: autosomal recessive spastic paraplegia 53; autosomal recessive spastic paraplegia type 53; SPG53
Parent terms: is a autosomal recessive disease; is a hereditary spastic paraplegia
Evidence codes: IEA electronic annotation

Associated genes (1):
- Vsp37A (Vacuolar protein sorting 37A): implicated via orthology, IEA based on VPS37A (Hsa)
